AEBP1 (AE binding protein 1)
Homo sapiens, ChEA3 tissue library, colon

Content: genes co-expressed with the factor in samples of this tissue

Co-expressed genes (300):
COL6A2, ADGRA2, TNS2, C1S, PDGFRB, COL18A1, IGFBP4, COL5A1, IL1R1, COL15A1, ANGPTL2, COL5A3, COL6A3, COL14A1, COL5A2, HTRA3, EMILIN1, CFH, MMP14, CXCL12, C11orf96, NFATC4, COL3A1, AQP1, GRK5,
ADAMTS2, STAB1, ADAMTS9, IGFBP7, MMP2, MGP, TIMP2, RSPO3, COL6A1, GUCY1B1, SERPINF1, DCN, AVPR1A, EDNRA, TSPAN11, CYYR1, STOM, SOCS3, FLT1, SPRY1, THBD, ADAMTS10, A2M, CLDN5, CCN1,
SOD3, ADCY4, RBMS1, DCHS1, NNMT, SNED1, ARHGEF17, LTBP4, RHOB, CYGB, NOTCH3, PCDHGC3, HDAC7, RAB31, DEPP1, PLTP, HTRA1, CD93, ADGRF5, PLEKHG2, RGS5, STING1, MXRA8, LUM, COL7A1,
DUSP1, LAMB1, NPR1, PLVAP, BGN, RBPMS, FBLN1, SLFN11, FILIP1L, MDFIC, SH3RF3, PTGDS, SPARCL1, PTPRM, SERPING1, H6PD, C1QTNF5, ADGRL2, FMNL3, ADAMTS1, MRC2, RHOQ, LAMA4, LRRC32, EFEMP2,
MTMR9LP, NDN, SOX18, SYNPO, MXRA5, DAAM2, MAFB, VASH1, PI15, ADD1, CITED2, GAS1, PXDC1, PIP5K1C, MMRN2, EPAS1, TNC, ZFP36L1, PDGFRA, MAPKAPK2, TGFB1I1, SLCO2A1, OLFML2A, ADM, MAP3K6,
ADAM33, PCOLCE, APOLD1, CTSK, ATP8B2, CD163, RAPGEF3, JUNB, LEPROT, APLNR, FURIN, RIPOR3, OLFML2B, C4A, TRPC6, AC255361.1, TIMP3, PTP4A3, ZBTB4, SFRP2, IFI16, GLUL, RCAN2, SRF, MGAT1,
ADAMTS14, PER1, EGFL6, TAMALIN, TNXB, RAB13, PHF1, LHFPL6, FAM20C, MXD4, COL27A1, RFTN1, TSC22D3, GRAMD1A, C1R, A4GALT, KLF9, SLC39A13, BMP1, FSTL1, GASK1B, PAPLN, FHIP2B, C1QTNF1, DLL1,
THBS2, CEBPD, FLOT1, SH3TC1, SH3PXD2A, GAS7, CLEC14A, SPON2, ZCCHC24, HERPUD1, ISLR, NOD1, VCAM1, ACTA2, IGHG2, ABL1, PCDH17, GAS6, NUCB1, PIM2, ADAMTSL4, JAM3, IRAG1, RAMP3, COL1A2,
CRTAP, FGFR1, FOXF2, ESAM, CCDC71L, COL16A1, FAM20A, PRIMA1, LMCD1, DLC1, CFAP144P2, ITGA7, SPARC, FOS, RGCC, TEK, SYDE1, TMEM109, RASL12, DTX3, SDK1, JUN, SH3PXD2B, FNDC1, TDRD10,
FNBP1, NID1, MEOX1, HEG1, SLC12A4, C1RL, TCF4, IGKV1-5, PLPP7, NRP1, PLXND1, CPXM1, MRGPRF, ECM2, MEDAG, TCIM, AKT3, ENPP2, IGFBP5, SLIT3, EGR1, C3orf36, IGDCC4, EML3, GABBR1,
RIPOR1, EHD2, ADGRL4, ADAMTS12, KIAA1755, JUND, MPDZ, COL4A1, SIN3B, PCED1A, ELK3, TRIM8, ZNF358, PALMD, SSC5D, TBC1D2B, PDPN, SOX17, RASA4, ARHGAP1, FAM167B, WBP1L, SOCS1, NHERF2, LIMS2,
TGFBR2, HAPLN3, ENG, ENTPD1, ACKR1, ITGA1, CHRDL2, IL4R, COL4A2, PNRC1, EHD3, PREX2, APOL3, IGHG1, TWIST2, LIFR, SDC3, RTL8C, TGFB3, SULF2, OLFM1, CIC, VEGFB, NFKBIZ, DUSP22
